Disease: X-linked neurodevelopmental disorder with poor or absent speech and behavioral abnormalities
Species: Drosophila melanogaster
Database: Alliance of Genome Resources disease annotations
Description: A syndromic X-linked intellectual disability characterized by global developmental delay apparent from infancy, hypotonia with delayed walking or inability to walk, severe-to-profound intellectual disability with poor or absent speech, and early-onset epilepsy that has material basis in hemizygous or heterozygous mutation in the IQSEC2 gene on chromosome Xp11. Females may be less severely affected than males.
Identifier: DOID:0070698
Synonyms: NEDXSB
Parent terms: is a syndromic X-linked intellectual disability; is a X-linked dominant disease
Evidence codes: IEA electronic annotation

Associated genes (1):
- siz (schizo): implicated via orthology, IEA based on IQSEC2 (Hsa)
